Organism: Gallus gallus
Source: miEAA, miRBase Seed family mature

microRNAs (1):
gga-miR-6544-5p

microRNA set: UCAGAAA
